Gene set: DG(20:3(8Z,11Z,14Z)/20:4(8Z,11Z,14Z,17Z)/0:0)
Species: Homo sapiens
Database: Harmonizome dataset HMDB Metabolites of Enzymes
Link: http://www.hmdb.ca/metabolites/HMDB07490
Set type: metabolite
Association: protein-metabolite associations by manual literature curation
Measurement: association by literature curation

Genes (120):
PRKCQ CDIPT DGKI PRKD1 KSR1 TRPC3 VAV1 PRKCI RASGRP2 DGKH UNC13B PRKCD CEL DAGLB CDC42BPA ARAF PLPP1 PRKCE PLCG2 ARHGAP45 PCYT1A DEF8 DGKZ AGK MYO9B
BRAF PRKD2 PNLIPRP3 KSR2 CDS1 LIPG LPL GAL3ST1 VAV2 PLCB2 PRKCG DGKK RACGAP1 UNC13C DGKB PLCH2 RASGRP1 DGKD RASGRP4 PNPLA3 PNLIPRP2 CHPT1 RASGRP3 CHN2 DAGLA
PRKCH STAC DGKG TRPC6 PNPLA2 DGAT2L6 STAC3 PLEKHM1P1 LIPF SGMS2 MYO9A MOGAT3 VAV3 RASSF5 RAF1 PLCB3 PLCD3 DGKA DGAT2 CDC42BPB AWAT1 RASSF1 PLPP3 PNPLA4 PLCD1
SNTG1 PLEKHM3 PNLIP SGMS1 TNS2 MOGAT2 PLCE1 PNLIPRP1 ROCK2 PLCB1 MOGAT1 CDC42BPG DGAT1 ROCK1 PGS1 CDS2 RAPGEF2 STAC2 UNC13A AWAT2 LIPC PLCH1 PLCG1 AKAP13 LIPE
DGKQ PLPP2 TRPC7 CHN1 PITPNM1 PLCD4 ARHGAP29 PDZD8 PLCZ1 PRKCA ARHGEF28 DGKE PRKD3 PRKCB PLEKHM1 PRKCZ CIT GMIP ARHGEF2 PLCB4
